Organism: Drosophila melanogaster
Source: Alliance of Genome Resources disease annotations
Evidence codes: IEA electronic annotation

Associated genes (1):
- Marcal1 (Marcal1): implicated, CEA (P{UAS-Marcal1.B}unspecified) PMID:27816064 | implicated via orthology, IEA based on SMARCAL1 (Hsa), Smarcal1 (Mmu), smrc-1 (Cel)

Disease: Schimke immuno-osseous dysplasia
A spondyloepiphyseal dysplasia characterized by short stature with hyperpigmented macules, unusual facies, proteinuria with progressive renal failure, lymphopenia with recurrent infections, and cerebral ischaemia. It has material basis in mutations in the SMARCAL1 gene.
Identifier: DOID:0060490
Synonyms: immunoosseous dysplasia Schimke type; Schimke immunoosseous dysplasia; Schimke syndrome; SIOD; SMARCAL1-RELATED DISORDER; spondyloepiphyseal dysplasia - nephrotic syndrome
Parent terms: is a autosomal recessive disease; is a spondyloepimetaphyseal dysplasia; is a nephrotic syndrome; is a arteriosclerosis; is a primary immunodeficiency disease; is a pulmonary embolism
